# canalicular bile acid transport

Organism: Canis lupus familiaris
Source: Gene Ontology annotations
Aspect: biological process
Evidence codes: IBA biological aspect of ancestor; IEA electronic annotation; IMP mutant phenotype; ISS sequence or structural similarity

Enables the transfer of bile acid from one side of a hepatocyte plasma membrane into a bile canaliculus. Bile canaliculi are the thin tubes formed by hepatocyte membranes. Bile acids are any of a group of steroid carboxylic acids occurring in bile, where they are present as the sodium salts of their amides with glycine or taurine.

Genes annotated directly (1):
- ABCB11 (ATP binding cassette subfamily B member 11): involved in, IMP PMID:20398791; ISS; IBA; IEA

Identifier: GO:0015722
Parent terms: is a bile acid and bile salt transport; is a secretion
